Set: 16520944-Table2
Species: Homo sapiens
Database: Harmonizome dataset GeneSigDB Published Gene Signatures
Study: PMID:16520944
Link: http://genesigdb.org/genesigdb/signaturedetail.jsp?signatureId=16520944-Table2
Set type: PubMedID
Association: gene-PubMedID associations by PubMedID of publication reporting gene signature
Measurement: association by data aggregation

Genes (60):
- CXCL6 (C-X-C motif chemokine ligand 6)
- PBX3 (PBX homeobox 3)
- KRT17 (keratin 17)
- MAPKAP1 (MAPK associated protein 1)
- P2RX7 (purinergic receptor P2X 7)
- SERPINB5 (serpin family B member 5)
- ICAM3 (intercellular adhesion molecule 3)
- DMD (dystrophin)
- MX2 (MX dynamin like GTPase 2)
- FCN1 (ficolin 1)
- COL6A2 (collagen type VI alpha 2 chain)
- SPAG1 (sperm associated antigen 1)
- IDE (insulin degrading enzyme)
- ITGAE (integrin subunit alpha E)
- HES1 (hes family bHLH transcription factor 1)
- ZNF135 (zinc finger protein 135)
- HPGD (15-hydroxyprostaglandin dehydrogenase)
- FABP3 (fatty acid binding protein 3)
- PSMC3IP (PSMC3 interacting protein)
- C1R (complement C1r)
- PLTP (phospholipid transfer protein)
- SPP1 (secreted phosphoprotein 1)
- LTF (lactotransferrin)
- ACSM3 (acyl-CoA synthetase medium chain family member 3)
- ECPAS (Ecm29 proteasome adaptor and scaffold)
- LIPA (lipase A, lysosomal acid type)
- SNTB1 (syntrophin beta 1)
- PDE3B (phosphodiesterase 3B)
- RNASEL (ribonuclease L)
- LAMP1 (lysosome associated membrane protein 1)
- VCL (vinculin)
- PTPN3 (protein tyrosine phosphatase non-receptor type 3)
- ASS1 (argininosuccinate synthase 1)
- HTN1 (histatin 1)
- SLC15A1 (solute carrier family 15 member 1)
- CDA (cytidine deaminase)
- NET1 (neuroepithelial cell transforming 1)
- SNAPC1 (small nuclear RNA activating complex polypeptide 1)
- CXADR (CXADR cell adhesion molecule)
- SULT1C2 (sulfotransferase family 1C member 2)
- IFITM2 (interferon induced transmembrane protein 2)
- TMF1 (TATA element modulatory factor 1)
- RPS6KA1 (ribosomal protein S6 kinase A1)
- JADE3 (jade family PHD finger 3)
- IDH1 (isocitrate dehydrogenase (NADP(+)) 1)
- CIITA (class II major histocompatibility complex transactivator)
- RRAD (RRAD, Ras related glycolysis inhibitor and calcium channel regulator)
- UBE2B (ubiquitin conjugating enzyme E2 B)
- ADAM10 (ADAM metallopeptidase domain 10)
- SORL1 (sortilin related receptor 1)
- KIT (KIT proto-oncogene, receptor tyrosine kinase)
- VAT1 (vesicle amine transport 1)
- CLCN7 (Cl-/H+ antiporter 7)
- KRT7 (keratin 7)
- TNNT1 (troponin T1, slow skeletal type)
- FUCA1 (alpha-L-fucosidase 1)
- BAMBI (BMP and activin membrane bound inhibitor)
- GAD1 (glutamate decarboxylase 1)
- RAP2A (RAP2A, member of RAS oncogene family)
- ALCAM (activated leukocyte cell adhesion molecule)
